# EPN2

Organism: Homo sapiens
Source: miEAA, miRTarBase mature

microRNAs (20):
hsa-miR-4478, hsa-miR-3689d, hsa-miR-1972, hsa-miR-7855-5p, hsa-miR-4710, hsa-miR-19b-3p, hsa-miR-1236-3p, hsa-miR-4755-3p, hsa-miR-2278, hsa-miR-6851-5p, hsa-miR-7160-5p, hsa-miR-335-5p, hsa-miR-4690-5p, hsa-miR-615-3p, hsa-miR-4282, hsa-miR-6515-3p, hsa-miR-3929, hsa-miR-129-5p, hsa-miR-19a-3p, hsa-miR-6134
